Hoyeraal-Hreidarsson syndrome
Homo sapiens, Orphanet rare diseases and associated genes

A rare X-linked syndromic intellectual disability considered to be a severe variant of dyskeratosis congenita characterized by intrauterine growth retardation, microcephaly, cerebellar hypoplasia, progressive combined immune deficiency and aplastic anemia.

Identifier: ORPHA:3322
Parent terms: is a Syndrome with a cerebellar malformation as a major feature; is a Rare miscellaneous disease with inflammatory bowel disease; is a Genetic syndrome with a cerebellar malformation as a major feature; is a Rare syndromic intellectual disability without multiple congenital anomalies/dysmorphic syndrome; is a Rare constitutional aplastic anemia; is a Syndrome with combined immunodeficiency; is a Inherited bone marrow failure disorder with immune defect

Associated genes (7):
- ACD (ACD shelterin complex subunit and telomerase recruitment factor): disease-causing germline mutation(s), PMID:25233904
- DKC1 (dyskerin pseudouridine synthase 1): disease-causing germline mutation(s), PMID:33734615
- PARN (poly(A)-specific ribonuclease): disease-causing germline mutation(s), PMID:25893599
- RTEL1 (regulator of telomere elongation helicase 1): disease-causing germline mutation(s), PMID:23329068 PMID:23453664
- TERC (telomerase RNA component): disease-causing germline mutation(s), PMID:37037617
- TERT (telomerase reverse transcriptase): disease-causing germline mutation(s), PMID:17785587 PMID:23335200
- TINF2 (TERF1 interacting nuclear factor 2): disease-causing germline mutation(s), PMID:22078571 PMID:21199492 PMID:18669893
